positive regulation of oligodendrocyte differentiation
Homo sapiens, miEAA, miRPathDB GO Biological process mature

microRNAs (1):
- hsa-miR-9-3p
